Set: PMC4275180-pbio.1002026.s016.xlsx-Sheet1-p-KDM3A HS - Binding Gene MAP3K14
Species: Homo sapiens
Database: Enrichr library Rummagene kinases
Study: PMC4275180
Set type: gene sets mined from supplementary tables of open-access papers
Resource: https://rummagene.com/

Genes (389):
ABCA2, ABTB1, ACAP3, ACD, ADAM11, ADI1, ADSS1, AEBP1, AFDN, ALDH16A1, AMH, AMIGO3, AMOTL1, ANKRD13D, ANP32B, ANTKMT, AP1B1, APLP2, APOA4, APOLD1, ARAP1, ARHGAP45, ARHGEF1, ARID1A, ARL6IP4,
ARRB2, ATXN2L, AXIN2, BACE2, BASP1, BBC3, BCL2L11, BET1L, BHLHE23, BIK, BPTF, BRD9, BRICD5, BRWD1, CALM1, CAPN5, CARS1, CASK, CASKIN2, CASTOR1, CATSPERQ, CBFA2T3, CCDC116, CCDC12, CCDC177,
CCDC57, CCNL2, CD151, CDC25B, CDC42EP4, CDK5, CDT1, CELSR3, CFL1, CGB1, CGB2, CGB3, CGB5, CGB7, CGB8, CHMP2A, CHRM4, CHST2, CIRBP, CIZ1, CLBA1, COPRS, COPS9, CPTP, CSNK1D,
CSNK1G2, CTBP1, CTDSP1, CTDSP2, CUX1, CYC1, CYP1A2, CYP24A1, CYP4V2, CYRIB, D2HGDH, DACH1, DALRD3, DAZAP1, DBN1, DDX3X, DECR2, DGKG, DIPK1B, DLX5, DMPK, DNAJC4, DNM1, DPP7, DUS1L,
DUSP6, E2F8, EEF1D, EEF2, EHBP1L1, EMD, ENKD1, ENO3, ENTREP2, ERICH1, FAAP100, FAM174C, FANK1, FASN, FBXL6, FGFR3, FKBP10, FLII, FLNA, FMNL1, FN3KRP, FOXD3, FOXO3, FSTL1, FSTL3,
GALR3, GATD3, GCAT, GGACT, GIPC2, GMPPB, GNG13, GPS1, GPS2, GRHL1, GRIN3B, GRK2, H1-0, H2BC13, HCFC1, HCFC1R1, HDGF, HES6, HES7, HEXIM1, HEXIM2, HIC1, HMGA1, HRAS, HS6ST1,
HTR7, IFRD2, IGF2BP3, IGFLR1, INSIG1, INTS11, IQSEC1, IRF2BPL, IRF7, JMJD8, JPH2, JPH3, JUN, JUNB, KCNG3, KCNK4, KCNK9, KCNT1, KCTD11, KIF2A, KISS1R, KLC1, KLF16, KLHDC3, KMT5B,
KRT82, LDB3, LENG9, LHB, LHPP, LIMD2, LIME1, LINGO4, LRP8, LRPAP1, LRRC14, LRRC19, LRRC24, LRRC45, LRRC52, LRRC56, LRRFIP2, MAFG, MCTP1, MDK, MEA1, MELTF, MFHAS1, MGAT4B, MICALL2,
MIEF2, MIF, MIF4GD, MNT, MRC2, MROH6, MRPL28, MRPL38, MRPS26, MRPS34, MTHFD1L, MTOR, MUS81, MX1, MX2, MYCL, MYCLP1, MYH7, NAA35, NAT14, NBEAL2, NCBP2, NCBP2L, NDUFAF3, NDUFB2,
NDUFS7, NETO2, NEURL1, NFAT5, NIPAL2, NKD2, NOTCH1, NOTUM, NPTX1, NPW, NRXN2, NTN5, NTNG2, NUDT22, NXPH4, ORAI3, OSBPL5, OTOP2, P3H4, PALM3, PARD6A, PARP12, PDIA2, PFN1, PGLS,
PGP, PHF12, PIEZO1, PIM1, PKD2, PLCH2, PLEC, PLEKHG2, PLXNA2, POMT1, PPIF, PPIL6, PRKD2, PRR7, PRSS22, PRXL2B, PSD4, PSENEN, PTCH2, PTGIR, PTMA, PTPN2, PTPN7, PTPRCAP, PTPRJ,
PUSL1, R3HDM4, RAB40C, RAC3, RANBP1, RASD1, RBM15B, RBM33, RECQL4, REXO1, RFNG, RHBDL3, RIC8A, RIN1, RIN3, RNF126, RNF19A, ROCK2, RP9, RPL36, RTEL1, RYK, SACK1G, SAFB, SAFB2,
SARM1, SCO2, SEBOX, SETD7, SH3BGRL3, SHISA3, SIVA1, SLC16A14, SLC25A1, SLC30A2, SLC33A2, SLC4A11, SLC4A2, SLC52A1, SLC52A2, SLC8A3, SLCO4A1, SMPD2, SOHLH1, SOX12, SPAG6, SPDEF, SPSB2, SQOR, SQSTM1,
SSC5D, SSH3, SSU72, STMN3, STUB1, SUCLG1, SVIL, SYCE2, TACC3, TALDO1, TAOK2, TBC1D24, TBCD, TBXA2R, TCF12, TCF7, TGFBRAP1, THAP7, THOP1, TIAL1, TIGD5, TM7SF2, TMEM129, TMEM250, TMEM86B,
TPGS1, TRAF7, TRIM25, TRIM71, TRIP13, TRMT2A, TRPT1, TSC22D2, TSEN54, TSN, TSPOAP1, TTC16, TTLL10, TTLL7, TTYH3, TUBB2B, TUBB4B, UBALD1, UNC45A, VPS9D1, VTN, VWCE, WIPF1, WNT3A, WNT9A,
YDJC, ZAP70, ZDHHC11, ZDHHC11B, ZDHHC8, ZFP1, ZFPM2, ZFYVE9, ZIC2, ZNF251, ZNF446, ZNF467, ZNF646, ZNF668
